Organism: Homo sapiens
Source: DSigDB
Evidence: PubChem bioassay activity

Targets (3):
- CYP1A2 (cytochrome P450 family 1 subfamily A member 2)
- EHMT2 (euchromatic histone lysine methyltransferase 2): Potency 33.5875 uM
- SLC5A7 (solute carrier family 5 member 7)

Compound: AMILORIDE
